Organism: Rattus norvegicus
Source: miEAA, miRWalk GO mature

microRNAs (17):
rno-let-7a-5p, rno-let-7b, rno-let-7b-5p, rno-let-7c-5p, rno-let-7d-3p, rno-let-7i, rno-let-7i-5p, rno-miR-129-5p, rno-miR-138-5p, rno-miR-185-5p, rno-miR-223-3p, rno-miR-290, rno-miR-320-3p, rno-miR-338-3p, rno-miR-382-5p, rno-miR-7a-5p, rno-miR-92a-3p

microRNA set: GO0005856 cytoskeleton
